microRNA set: regulation of vitamin metabolic process
Species: Homo sapiens
Database: miEAA, miRPathDB GO Biological process mature

microRNAs (5):
- hsa-miR-125b-5p
- hsa-miR-138-5p
- hsa-miR-199a-5p
- hsa-miR-203a-3p
- hsa-miR-204-5p
